# RPS26

Organism: Homo sapiens
Source: miEAA, NPInter precursor

microRNAs (4):
- hsa-mir-26a-1
- hsa-mir-107
- hsa-mir-99a
- hsa-mir-29c
